Endothelial Cell Aorta Mouse
Mus musculus, Enrichr library CellMarker 2024

Set type: marker genes of a cell type
Resource: http://bio-bigdata.hrbmu.edu.cn/CellMarker/

Genes (12):
- Cdh5 (cadherin 5)
- Cldn5 (claudin 5)
- Fabp4 (fatty acid binding protein 4, adipocyte)
- Gpihbp1 (GPI-anchored HDL-binding protein 1)
- Kdr (kinase insert domain protein receptor)
- Pecam1 (platelet/endothelial cell adhesion molecule 1)
- Prox1 (prospero homeobox 1)
- Rgcc (regulator of cell cycle)
- Cd36 (CD36 molecule)
- Tie1 (tyrosine kinase with immunoglobulin-like and EGF-like domains 1)
- Vcam1 (vascular cell adhesion molecule 1)
- Vwf (Von Willebrand factor)
